# increased cell wall beta-glucan level

Organism: Schizosaccharomyces pombe
Source: PomBase single-locus phenotype annotations

A cell phenotype observed in the vegetative growth phase of the life cycle in which the amount of beta-D-glucan measured in the cell wall is greater than normal.

Genes whose perturbation gives this phenotype (5):
- css1 (inositol phosphosphingolipid phospholipase C Css1): css1-2 (amino_acid_mutation, Not assayed or wild type, microscopy) PMID:11514435
- cwh43 (glycosylceramide biosynthesis protein): cwh43-G753R (amino_acid_mutation, Not assayed or wild type, microscopy) PMID:30072439; cwh43-G753R (amino_acid_mutation, Not assayed or wild type, microscopy) PMID:31201205
- exg2 (glucan glucosidase exg2): exg2+ (wild_type, Overexpression, Substance quantification) PMID:20852022
- kin1 (MARK/PAR-1 kinase Kin1): kin1delta (deletion, Substance quantification) PMID:20624220
- rho1 (Rho family GTPase Rho1): rho1-D121A (amino_acid_mutation, Overexpression, Substance quantification) PMID:9372443

Identifier: FYPO:0004860
Synonyms: increased cell wall beta-D-glucan level; increased cell wall beta-glucan level during vegetative growth
Parent terms: is a increased beta-glucan level; is a increased cell wall polysaccharide level
